GO term: axial mesoderm morphogenesis
Species: Rattus norvegicus
Database: Gene Ontology annotations
Description: The process in which the anatomical structures of the axial mesoderm are generated and organized.
Identifier: GO:0048319
Parent terms: is a mesoderm morphogenesis; part of axial mesoderm development
Child terms with annotated genes: axial mesoderm formation (3)
Aspect: biological process
Evidence codes: ISO sequence orthology

Genes annotated directly (2):
- Epb41l5 (erythrocyte membrane protein band 4.1 like 5): acts upstream of or within, ISO
- Tcf7l1 (transcription factor 7 like 1): acts upstream of or within, ISO

Further genes annotated to more specific terms (3):
- Axin1 (axin 1)
- Epha2 (Eph receptor A2)
- Nodal (nodal growth differentiation factor)
